Organism: Homo sapiens
Source: Enrichr library BioPlex 2017
Set type: proteins that physically interact with the named protein or belong to its complex
Resource: http://bioplex.hms.harvard.edu/

Genes (14):
- CAPN13 (calpain 13)
- CELA1 (chymotrypsin like elastase 1)
- CHCHD10 (coiled-coil-helix-coiled-coil-helix domain containing 10)
- CLEC3A (C-type lectin domain family 3 member A)
- DUSP23 (dual specificity phosphatase 23)
- FBXW11 (F-box and WD repeat domain containing 11)
- FUOM (fucose mutarotase)
- LUC7L (LUC7 like)
- NCK2 (NCK adaptor protein 2)
- SFPQ (splicing factor proline and glutamine rich)
- SNRNP70 (small nuclear ribonucleoprotein U1 subunit 70)
- TEKT3 (tektin 3)
- TMA16 (translation machinery associated 16 homolog)
- TRPC4AP (transient receptor potential cation channel subfamily C member 4 associated protein)

Gene set: PRRC2A
